kidney hemorrhage
Mus musculus (genes given as human orthologs), Harmonizome dataset MPO Gene-Phenotype Associations

bleeding in the organ of excretion (Mammalian Phenotype Ontology, MP_0000533)

Link: http://www.informatics.jax.org/searches/Phat.cgi?id=MP:0000533
Set type: phenotype
Association: gene-phenotype associations from phenotyping studies of knockout mice
Measurement: association by various assays depending on phenotype

Genes (13):
COL2A1, COL4A3, CRIM1, CXCR4, FOXC2, GNE, GPR4, HNRNPD, MAFB, NPHS2, PDGFRB, PRDX6, TNNT3
